Organism: Xenopus laevis
Source: Alliance of Genome Resources disease annotations
Evidence codes: IEA electronic annotation

Associated genes (2):
- cstb.L (cystatin B L homeolog): implicated via orthology, IEA based on CSTB (Hsa)
- cstb.S (cystatin B S homeolog): implicated via orthology, IEA based on CSTB (Hsa)

Further genes annotated to more specific terms (2):
- prickle1.L (prickle planar cell polarity protein 1 L homeolog)
- prickle1.S (prickle planar cell polarity protein 1 S homeolog)

Disease: Unverricht-Lundborg syndrome
A progressive myoclonus epilepsy characterized by onset between 6 and 13 years of age of action- and stimulus-sensitive myoclonus, tonic-clonic seizures with ataxia, and a mild cognitive decline.
Identifier: DOID:3535
Synonyms: Baltic myoclonic epilepsies; Baltic myoclonic epilepsy; Baltic myoclonus; Baltic myoclonus epilepsies; Baltic myoclonus epilepsy; Epilepsy, Progressive Myoclonic 1
Parent terms: is a progressive myoclonus epilepsy; is a Nervous System Heredodegenerative Disorders
Child terms with annotated genes: progressive myoclonus epilepsy 1B (2); progressive myoclonus epilepsy 1A (2)
